Organism: Caenorhabditis elegans
Source: WormEnrichr library GO Biological Process AutoRIF Predicted zscore
Set type: genes predicted for the term from their co-expression with genes already linked to it

Genes (200):
act-2, ani-1, apc-1, aptf-3, ari-1.4, aspm-1, athp-1, B0205.9, bath-2, bmk-1, brf-1, bub-3, C08F8.3, C28A5.1, C28A5.2, C49F5.6, C50B6.3, C50F2.2, ccep-97, cdc-25.1, cdc-5L, cdk-1, cdt-2, citk-2, cku-70,
cpb-3, ctf-4, cyk-4, D1044.6, dna-2, dnsn-1, drp-1, drsh-1, dsb-2, dscc-1, dsh-2, duo-1, duo-3, dut-1, ect-2, efl-1, egc-2, egg-4, egg-5, emb-5, ergo-1, eri-1, eri-5, exo-3, F33E11.3,
F41G3.6, F56C9.6, F59E12.1, fcd-2, fzy-1, gld-3, gldr-2, glh-3, glp-1, gon-4, gpr-2, gsox-1, H04D03.2, hat-1, hcf-1, hcp-1, hcp-2, hcp-4, hcp-6, herd-1, him-1, him-17, hira-1, hrde-1, hrpf-2,
hrpk-2, hsr-9, icp-1, ifet-1, imb-2, ints-7, isw-1, K02F6.7, K12D12.5, klc-1, kle-2, klp-18, klp-19, let-99, lex-1, lin-35, lin-5, lin-54, lin-65, mat-1, mat-3, mbtr-1, mcm-10, mcm-2, mcm-3,
mcm-4, mcm-6, mcm-7, meg-4, memi-1, memi-2, mes-4, mip-1, mip-2, mlh-1, morc-1, mre-11, msh-2, msh-6, mus-101, mut-7, nasp-2, ndc-80, nefr-1, nemp-1, nmy-2, nop-1, nos-1, npp-10, npp-14,
npp-15, npp-19, npp-21, npp-3, npp-5, npp-6, npp-8, ntl-2.2, orc-1, orc-4, orc-5, pash-1, pcn-1, pid-3, pid-5, pig-1, plk-1, pold-1, pole-1, R09A8.2, R144.10, rad-51, rcor-1, rga-3, rif-1.1,
rmh-1, rnr-1, rod-1, rpa-1, sas-1, scc-1, sep-1, set-21, set-24, set-9, sin-3, skp-1, smc-3, smc-4, smc-6, smgl-2, sna-2, snpc-4, spd-1, spd-2, spd-5, spt-16, sumv-1, sun-1, swsn-2.2,
T05F1.2, T07C4.3, T19H12.2, T24D1.2, tba-1, tbb-1, tim-1, top-2, trcs-2, ubq-1, ubr-5, ulp-2, W03C9.2, wago-1, wdr-5.3, wee-1.3, Y105E8A.21, Y119C1A.1, Y14H12B.2, Y24F12A.1, Y53F4B.9, ythc-2, zen-4, zwl-1, zyg-12

Set: protein localization to kinetochore (GO:0034501)
